flavivirus
Homo sapiens, Harmonizome dataset GeneRIF Biological Term Annotations

Set type: biological term
Association: gene-biological term associations from literature-supported statements describing functions of genes
Measurement: association by literature curation

Genes (11):
- ARF4 (ARF GTPase 4)
- ARF5 (ARF GTPase 5)
- C4B (complement C4B (Chido/Rodgers blood group))
- CBLL1 (Cbl proto-oncogene like 1)
- DYNLT1 (dynein light chain Tctex-type 1)
- EXOC1 (exocyst complex component 1)
- GRK2 (G protein-coupled receptor kinase 2)
- IDO1 (indoleamine 2,3-dioxygenase 1)
- ISG20 (interferon stimulated exonuclease gene 20)
- NCR2 (natural cytotoxicity triggering receptor 2)
- PTBP1 (polypyrimidine tract binding protein 1)
